# ZNF571 (zinc finger protein 571)

Organism: Homo sapiens
Source: ChEA3 tissue library, skin
Content: genes co-expressed with the factor in samples of this tissue

Co-expressed genes (300):
ZNF154, SPATA6L, POLR1HASP, TOGARAM2, ACSM2A, MCF2L2, CCDC30, LINC02898, TMC2, POU5F2, CTD-2554C21.2, C4BPB, CCDC169, TPH2, MGAT4C, SERPINA10, TCAF2, ZNF471, RP11-484L7.2, LHFPL5, KLRD1, FGF13, GPR137C, CFAP69, SSTR2,
UNC13C, RGR, EYS, GALR1, KIR3DX1, RP11-307A17.2, NPAP1, RPS6KA5, OLA1P3, CTCFL, HTRA4, ADH4, PUS7L, ZFP14, FAM228B, ATP10B, RP5-1000K24.2, CCDC122, GLIPR1L2, KCNB1, RP11-455G16.1, EFHC1, ZNF774, ZNF506, EFCAB3,
MYLK3, TPRXL, PLEKHD1, RP11-153M7.3, TEX9, SAG, PCDHA4, C12orf76, ZNF891, FAM221A, PGM5P2, INTU, PKD1L2, CHRNA7, KIF6, FBXO15, ZNF37A, EFCAB12, EFCAB5, ASB4, EPB41L4A, PDE6A, CDKL5, CFAP92, ANKLE1,
N4BP2L2, TFPI, SLC14A2, CYP46A1, KIAA1328, MTRFR, F2RL3, RNF125, ZNF101, KCNV1, CRYBB2P1, HELB, ADAMTSL3, NXNL2, ADAM32, KLRK1, PTGR2, ZDHHC15, FAM47E, ZNF280D, MOBP, NUGGC, TTC7B, CHRNB4, CEP43,
ACSM2B, POTEC, PPP5D1P, AP3B2, VPS13B, PTCHD1, RP11-111F5.6, ZNF442, PATE4, SLFN12L, CA5A, RP5-1063M23.3, TRAPPC3L, TAC4, LDHAL6CP, CSMD3, DDHD1, RP11-749H20.3, EFCAB6, LRRC57, ZBTB8B, NME7, C2orf81, REL, BAZ2B,
OPHN1, ZBTB25, KCNE1, DELEC1, LY9, EPPIN, ALPK1, DLEU1, HLA-L, LASP1NB, ABHD18, FCRL5, ZC3H11D, FBXL20, REXO1L1P, DYNAP, CDC20B, SIDT1, CACNB4, KMO, CC2D2B, RPAP2, FBXO24, GCSAML, AP4S1,
ARHGAP28, CCDC144A, TPTEP1, AC093166.3, ZNF568, CATSPERB, ATXN3, GABPB2, ACBD7, ACKR2, ZNF519, L2HGDH, NOPCHAP1, ETFB, ACOT11, SPTLC3, CLN5, AP002962.1, KRABD5, ATP9B, CCDC90B, GCKR, FYB2, NLRP12, MAB21L3,
ZNF19, NPFFR1, FRRS1L, SLC1A6, SPINK9, ZNF480, ZNF431, FRK, SHPRH, CSTPP1, C5AR2, INO80C, FAM227A, ZNF37BP, NIBAN3, ZNF829, AGO3, ASB3, LLPH, SLC2A5, ARHGAP15, TPTE2P2, ZNF383, TMEM116, KCNMB1,
HCAR1, ZNF382, MIPOL1, HTN1, MBD5, ZNF674, GADL1, SLC35E3, SLC60A2, ZNF713, CASP10, AC156455.2, ZNF765, ZNF665, IYD, CPN2, XAF1, C12orf60, AC016712.1, FCAR, NCMAP, AGBL4, SYCP1, SHISAL2A, RP11-776K3.1,
LRRC74B, ABCA9, RABGAP1L, TMEM167AP1, KPNA5, LRIG2, ADGRE2, ZSCAN30, ZNF26, CTC-281F24.3, TMEM182, STRC, ZNF793, XRCC2, HINFP, CYP2E1, CRLF3, ASTN2, DRAXIN, DNTTIP2, TEX35, KYNU, SV2C, TTC34, IGSF6,
CTD-2311M21.2, RP11-536C10.3, WDR31, OR51E2, CLEC4E, TNR, FFAR4, POU5F1B, RP11-11M20.2, MYT1L, RP11-59O2.1, SPIB, FSIP2, ORC4, CCDC125, ADGRG2, ZNF670-ZNF695, MEFV, GOLGA8R, ODF2L, IQCF3, ADARB2, RP11-44F14.1, XKR4, KIAA2012,
TMEM78, LILRA6, RP1-274L7.4, KLHL33, PPP1R2P1, GBP4, DRC8, LCN15, RP11-169L17.3, SLC11A1, RP11-47I22.4, RPS6KL1, SLC4A1AP, LINC02210, SCAI, TNRC6B, CHST6, ZNF844, CFLAR, AC073065.3, A1BG, KRT18P61, TECRL, PARP11, TULP4
